Organism: Escherichia coli K-12
Source: Gene Ontology annotations
Aspect: molecular function
Evidence codes: EXP inferred from experiment; IBA biological aspect of ancestor; IDA direct assay; IEA electronic annotation

Genes annotated directly (3):
- agaI: enables, IEA; IBA
- nagB: enables, IDA PMID:1734962; EXP PMID:2821923; IEA; IBA
- yieK: enables, IEA; IBA

GO term: glucosamine-6-phosphate deaminase activity
Catalysis of the reaction: D-glucosamine 6-phosphate + H2O = beta-D-fructose 6-phosphate + NH4.
Identifier: GO:0004342
Parent terms: is a deaminase activity
